Phenotype: Weak cry
Species: Homo sapiens
Database: Human Phenotype Ontology gene annotations
Identifier: HP:0001612
Parent terms: is a Abnormal cry

Genes with this phenotype in their diseases (47):
- AK2 (adenylate kinase 2): reticular dysgenesis (OMIM:267500, 1/1)
- ASAH1 (N-acylsphingosine amidohydrolase 1): Farber disease (ORPHA:333, occasional)
- ASPA (aspartoacylase): Severe Canavan disease (ORPHA:314911, frequent)
- ATRX (ATRX chromatin remodeler): alpha-thalassemia/impaired intellectual development syndrome, X-linked (OMIM:301040, 1/1)
- CHAT (choline O-acetyltransferase): congenital myasthenic syndrome 6 (OMIM:254210)
- CHRNA1 (cholinergic receptor nicotinic alpha 1 subunit): myasthenic syndrome, congenital, 1B, fast-channel (OMIM:608930)
- CHRND (cholinergic receptor nicotinic delta subunit): congenital myasthenic syndrome 3B (OMIM:616322, 1/1)
- CHRNE (cholinergic receptor nicotinic epsilon subunit): congenital myasthenic syndrome 4C (OMIM:608931); congenital myasthenic syndrome 4A (OMIM:605809)
- COL13A1 (collagen type XIII alpha 1 chain): Synaptic congenital myasthenic syndrome (ORPHA:98915, frequent)
- COLQ (collagen like tail subunit of asymmetric acetylcholinesterase): Synaptic congenital myasthenic syndrome (ORPHA:98915, frequent); congenital myasthenic syndrome 5 (OMIM:603034)
- COQ9 (coenzyme Q9): encephalopathy-hypertrophic cardiomyopathy-renal tubular disease syndrome (OMIM:614654)
- CRYAB (crystallin alpha B): fatal infantile hypertonic myofibrillar myopathy (OMIM:613869)
- DST (dystonin): lethal congenital contracture syndrome 12 (OMIM:621511, 1/1); congenital myopathy 29 (OMIM:621510, 2/2)
- EXOSC9 (exosome component 9): pontocerebellar hypoplasia, type 1D (OMIM:618065, 3/3)
- FKTN (fukutin): Congenital muscular dystrophy, Fukuyama type (ORPHA:272, frequent)
- FTO (FTO alpha-ketoglutarate dependent dioxygenase): lethal polymalformative syndrome, Boissel type (OMIM:612938, 4/6)
- GFPT1 (glutamine--fructose-6-phosphate transaminase 1): congenital myasthenic syndrome 4C (OMIM:608931)
- GGPS1 (geranylgeranyl diphosphate synthase 1): muscular dystrophy, congenital hearing loss, and ovarian insufficiency syndrome (OMIM:619518)
- HACD1 (3-hydroxyacyl-CoA dehydratase 1): congenital myopathy 11 (OMIM:619967, 7/7)
- IFT56 (intraflagellar transport 56): biliary, renal, neurologic, and skeletal syndrome (OMIM:619534, 1/1)
- IGHMBP2 (immunoglobulin mu DNA binding protein 2): autosomal recessive distal spinal muscular atrophy 1 (OMIM:604320)
- KDM6A (lysine demethylase 6A): Kabuki syndrome 1 (OMIM:147920, 1/1)
- KMT2D (lysine methyltransferase 2D): Kabuki syndrome 1 (OMIM:147920, 1/1)
- LAMA2 (laminin subunit alpha 2): Laminin subunit alpha 2-related congenital muscular dystrophy (ORPHA:258, very frequent)
- LAMA3 (laminin subunit alpha 3): laryngo-onycho-cutaneous syndrome (OMIM:245660)
- LAMB2 (laminin subunit beta 2): Synaptic congenital myasthenic syndrome (ORPHA:98915, frequent)
- LYRM4 (LYR motif containing 4): combined oxidative phosphorylation deficiency 19 (OMIM:615595, 1/2)
- MAGEL2 (MAGE family member L2): Schaaf-Yang syndrome (ORPHA:398069, frequent); Schaaf-Yang syndrome (OMIM:615547, 3/4)
- MPV17 (mitochondrial inner membrane protein MPV17): mitochondrial DNA depletion syndrome 6 (hepatocerebral type) (OMIM:256810, 1/1)
- MUSK (muscle associated receptor tyrosine kinase): congenital myasthenic syndrome 4C (OMIM:608931)
- NDUFS8 (NADH:ubiquinone oxidoreductase core subunit S8): mitochondrial complex I deficiency, nuclear type 2 (OMIM:618222, 1/1)
- NIPBL (NIPBL cohesin loading factor): Cornelia de Lange syndrome 1 (OMIM:122470, 1/1)
- OPA1 (OPA1 mitochondrial dynamin like GTPase): mitochondrial DNA depletion syndrome 14B (cardioencephalomyopathic type) (OMIM:616896, 1/2)
- PEX1 (peroxisomal biogenesis factor 1): peroxisome biogenesis disorder 1A (Zellweger) (OMIM:214100, 1/1)
- PEX19 (peroxisomal biogenesis factor 19): peroxisome biogenesis disorder 12A (Zellweger) (OMIM:614886, 1/1)
- PPP1R21 (protein phosphatase 1 regulatory subunit 21): neurodevelopmental disorder with hypotonia, facial dysmorphism, and brain abnormalities (OMIM:619383, 2/6)
- RAPSN (receptor associated protein of the synapse): fetal akinesia deformation sequence 2 (OMIM:618388, 1/2); congenital myasthenic syndrome 11 (OMIM:616326, 4/4)
- RYR1 (ryanodine receptor 1): Benign Samaritan congenital myopathy (ORPHA:324581, frequent)
- SCN4A (sodium voltage-gated channel alpha subunit 4): congenital myopathy 22A, classic (OMIM:620351, 2/5); congenital myopathy 22B (OMIM:620369, 1/10)
- SIM1 (SIM bHLH transcription factor 1): SIM1-related Prader-Willi-like syndrome (ORPHA:398079, frequent)
- SNRPN (small nuclear ribonucleoprotein polypeptide N): Prader-Willi syndrome due to translocation (ORPHA:177907, very frequent)
- SYT2 (synaptotagmin 2): myasthenic syndrome, congenital, 7B, presynaptic, autosomal recessive (OMIM:619461, 2/7)
- TPM3 (tropomyosin 3): congenital myopathy 4A, autosomal dominant (OMIM:255310)
- TRIP4 (thyroid hormone receptor interactor 4): Congenital muscular dystrophy-respiratory failure-skin abnormalities-joint hyperlaxity syndrome (ORPHA:486815, occasional)
- UBA1 (ubiquitin like modifier activating enzyme 1): infantile-onset X-linked spinal muscular atrophy (OMIM:301830, 1/1)
- VARS1 (valyl-tRNA synthetase 1): neurodevelopmental disorder with microcephaly, seizures, and cortical atrophy (OMIM:617802, 1/2)
- VPS13B (vacuolar protein sorting 13 homolog B): Cohen syndrome (ORPHA:193, frequent)
